histone H4K16 deacetylase activity (GO:0034739)
Homo sapiens, miEAA, GO Annotations indirect mature

microRNAs (3):
- hsa-miR-29a-5p
- hsa-miR-342-3p
- hsa-miR-8485
